microRNA set: neutrophil mediated immunity (GO:0002446)
Species: Rattus norvegicus
Database: miEAA, GO Annotations indirect mature

microRNAs (1):
- rno-miR-27a-3p
